Solute carrier family 28 member 2 (SLC28A2)
Therapeutic Target Database, literature-reported target

Gene: SLC28A2
Synonyms: hCNT2; Sodium/purine nucleoside co-transporter; Sodium/nucleoside cotransporter 2; Sodium-coupled nucleoside transporter 2; SPNT; Na(+)/nucleoside cotransporter 2; Concentrative nucleoside transporter 2; CNT2; CNT 2
Function: Sodium-dependent and purine-selective transporter. Exhibits the transport characteristics of the nucleoside transport system cif or N1 subtype (N1/cif) (selective for purine nucleosides and uridine). Plays a critical role in specific uptake and salvage of purine nucleosides in kidney and other tissues.

Drugs by highest clinical status
Investigative: PMID25815140C48 (inhibitor)
